# Macular dystrophy corneal type 1

Organism: Homo sapiens
Source: Enrichr library Rare Diseases AutoRIF Gene Lists
Set type: genes associated with a disease
Resource: https://amp.pharm.mssm.edu/geneshot/

Genes (59):
MKI67 CRX KIT SIRT1 COL4A5 BEST1 EFEMP1 KRT3 VSX1 ICAM1 RDH8 GSN F3 COL8A2 ZEB1 PCNA ECD IL6 PRDM13 CCN4 GLA CHST6 KRT12 ADAMTS9 ARMS2
PALM AHR CTNS CFH ABO TTPA POLE IRX4 F5 HIF1A ACD LCAT RPE HTRA1 TGFBI SCD TGFB1 B3GLCT APOE CCNC HBA1 ABCA4 IRX1 FBLN5 GUCY2D
ERG CCL2 IL10 RPGR LUM IRX2 TBCD EGF POFUT2
